# leukocyte tethering or rolling

Organism: Homo sapiens
Source: Harmonizome dataset GO Biological Process Annotations 2023
Set type: biological process
Association: gene-biological process associations from curated gene annotations
Measurement: association by literature curation

Transient adhesive interactions between leukocytes and endothelial cells lining blood vessels. Carbohydrates on circulating leukocytes bind selectins on the vessel wall causing the leukocytes to slow down and roll along the inner surface of the vessel wall. During this rolling motion, transitory bonds are formed and broken between selectins and their ligands. Typically the first step in cellular extravasation (the movement of leukocytes out of the circulatory system, towards the site of tissue damage or infection). (Gene Ontology, GO_0050901)

Genes (18):
ADD2 CX3CR1 GCNT1 GOLPH3 ITGA4 ITGB1 ITGB7 JAM2 MADCAM1 PODXL2 ROCK1 SELE SELL SELP SELPLG SPN TNF VCAM1

Link: http://amigo.geneontology.org/amigo/term/GO_0050901
